floor plate spinal cord region
Danio rerio, Alliance of Genome Resources curated wild-type expression

Floor plate that is part of the spinal cord.

Identifier: ZFA:0000890
Synonyms: floorplate spinal cord
Parent terms: is a anatomical entity; is a multi-tissue structure; part of floor plate; part of spinal cord
Aspect: zebrafish anatomy

Genes expressed here (35):
- lamb1a (laminin subunit beta 1a): (Segmentation:20-25 somites, RNA in situ); (Pharyngula:Prim-5, RNA in situ); 1 more
- sb:cb176 (sb:cb176): (Pharyngula:Prim-5, RNA in situ); (Segmentation:26+ somites, RNA in situ); 1 more
- fn1a (fibronectin 1a): (Hatching:Long-pec, RNA in situ); (Larval:Protruding-mouth, RNA in situ); 1 more
- dnaaf3 (dynein axonemal assembly factor 3): (Pharyngula:Prim-25, RNA in situ) PMID:22387996
- nkx6-1 (NK6 homeobox 1): (Pharyngula:Prim-5, RNA in situ) PMID:24637734
- foxa (forkhead box A sequence): (Pharyngula:Prim-5, RNA in situ) PMID:15617692
- dao.2 (D-amino acid oxidase, tandem duplicate 2): (Larval:Day 4, RNA in situ)
- rap1b (RAP1B, member of RAS oncogene family): (Hatching:Long-pec, RNA in situ); (Pharyngula:High-pec, RNA in situ)
- ca16b (carbonic anhydrase XVI b): (Pharyngula:Prim-5, RNA in situ)
- nkx2.2a (NK2 homeobox 2a): (Pharyngula:Prim-5, RNA in situ) PMID:17220889
- sulf1 (sulfatase 1): (Pharyngula:Prim-5, RNA in situ) PMID:23583585
- ntn1b (netrin 1b): (Pharyngula:Prim-15, RNA in situ) PMID:15973704; (Pharyngula:Prim-5, RNA in situ) PMID:9152007; 1 more
- gabra2a (gamma-aminobutyric acid type A receptor subunit alpha2a): (Pharyngula:High-pec, RNA in situ) PMID:29124181; (Pharyngula:Prim-5, RNA in situ) PMID:29124181; 2 more
- wnt4b (wingless-type MMTV integration site family, member 4b): (Pharyngula:Prim-5, RNA in situ) PMID:26713625
- cadm2a (cell adhesion molecule 2a): (Hatching:Long-pec, immunohistochemistry) PMID:21456004
- col2a1a (collagen, type II, alpha 1a): (Pharyngula:Prim-25, RNA in situ) PMID:9242415
- sb:cb35 (sb:cb35): (Pharyngula:Prim-15, RNA in situ); (Pharyngula:Prim-25, RNA in situ)
- adamts14 (ADAM metallopeptidase with thrombospondin type 1 motif, 14): (Pharyngula:Prim-25, RNA in situ) PMID:32483144; (Hatching:Long-pec, RNA in situ) PMID:32483144; 1 more
- col12a1a (collagen, type XII, alpha 1a): (Hatching:Long-pec, RNA in situ) PMID:18983916; (Hatching:Long-pec, immunohistochemistry) PMID:18983916; 2 more
- optc (opticin): (Hatching:Long-pec, RNA in situ) PMID:16458084
- foxa2 (forkhead box A2): (Pharyngula:Prim-5, RNA in situ) PMID:29140249; (Pharyngula:Prim-5, RNA in situ) PMID:20146251; 1 more
- cadm4 (cell adhesion molecule 4): (Hatching:Long-pec, RNA in situ) PMID:18095341
- gja1b (gap junction protein alpha 1b): (Larval:Protruding-mouth, RNA in situ); (Larval:Day 5, RNA in situ)
- gli1 (GLI family zinc finger 1): (Pharyngula:Prim-5, RNA in situ) PMID:15617692
- ncam1a (neural cell adhesion molecule 1a): (Pharyngula:Prim-25, immunohistochemistry) PMID:21890892; (Pharyngula:Prim-5, immunohistochemistry) PMID:21890892
- sb:cb166 (sb:cb166): (Segmentation:20-25 somites, RNA in situ); (Segmentation:26+ somites, RNA in situ); 1 more
- shha (sonic hedgehog signaling molecule a): (Hatching:Long-pec, RNA in situ) PMID:34518536; (Pharyngula:Prim-5, RNA in situ) PMID:15618520
- urp2 (urotensin II-related peptide): (Pharyngula:Prim-25, RNA in situ) PMID:40344050
- dpy19l1l (dpy-19-like 1, like (H. sapiens)): (Pharyngula:Prim-25, RNA in situ) PMID:40344050
- urp1 (urotensin-related peptide 1): (Pharyngula:Prim-25, RNA in situ) PMID:40344050
- wu:fb81g07: (Pharyngula:Prim-5, RNA in situ)
- alcama (activated leukocyte cell adhesion molecule a): (Hatching:Long-pec, immunohistochemistry) PMID:9242415
- pkd2l1 (polycystic kidney disease 2-like 1): (Pharyngula:Prim-25, RNA in situ) PMID:40344050
- neurod4 (neuronal differentiation 4): (Pharyngula:Prim-5, RNA in situ)
- pcdh19 (protocadherin 19): (Pharyngula:Prim-5, RNA in situ) PMID:19757381
